Organism: Homo sapiens
Source: ChEA3 tissue library, fibroblast
Content: genes co-expressed with the factor in samples of this tissue

Co-expressed genes (300):
PRDM13, CDX2, HOXD13, BARHL2, E2F6P4, EN2, PDX1, HEY1, ESX1, CD207, POU4F1, RPS2, AMOT, NKX2-5, SHISA8, CA2, RHOXF1P3, LBX1, CA8, SMIM45, SPINK2, HMX1, ZCCHC12, RP6-24A23.6, HS6ST2,
NUP62CL, RADX, IRS4, ZNF768, HOXB9, SPDYC, CLEC4F, GBX1, RPS4X, DUSP15, RPL39, GPR27, CKMT1B, TUBBP5, HAPLN2, FOXC1, FLT4, DMRT3, CDC25A, PARP1, CYP4F32P, GSTM3P1, DADB-110M10.7, XXBAC-BPG32J3.19, ZNF703,
OLIG1, RHOXF1P1, BCOR, HELT, CDC7, TOMM20, CSPG5, NHLH2, RAC3, PYGL, DUSP9, IGLVIVOR22-1, RNF138, FOXN4, SLAIN1, SNX10, MAGEB18, TAS2R2, CKMT1A, RBM11, NUP133, GPR50, DIPK1B, DHFR, KRTAP19-1,
CBY2, CRYGD, PROK2, BEX2, COQ8A, BMP7, RHOXF1, OCA2, RPRD1A, ZNF711, RPL4, PRSS30P, EXO1, EEF1G, CSNK1E, TSC22D3, CEBPA, CDT1, RP11-364B14.3, NRARP, AP000936.1, RUFY4, HOOK1, OLIG2, ZNF24,
TRAV19, CKB, FOXRED2, RPL36A, LRATD2, GPC3, RP11-214N15.5, RPS15AP9, PLS3, KLHL14, CCDC117, RACK1, HDAC1, RPL41P2, RP11-126D17.1, RPL34P33, RP11-305L7.5, KRT8P5, CYCSP48, MAGEB2, RP11-538P18.1, AP000358.5, NUP210, PGAM1P2, SLC45A2,
RPSA, RP5-862P8.2, AC006445.6, AGTR2, PKLR, FAM199X, SYT14P1, HPCAL4, AK2, CTB-85P21.1, SLC44A5, PKMP4, RP11-147K6.2, RP11-313E4.1, RPL36AP6, PGK1P2, RP11-272G22.2, RPS7P6, RP11-44N17.1, TYRP1, RP11-452K20.1, COL2A1, GAPDHP44, RP11-1029M24.1, TP73,
EMD, H1-0, GAPDHP29, POTEKP, DCT, PTP4A1P2, NUP205, RP11-543B16.2, PRRT4, ALDH5A1, AC099535.4, MAZ, HMGA1P6, RPL29, RPL17P51, SERBP1, LBR, AC004854.5, RPS8P6, MZT1, RP11-296A18.5, GLO1, CTC-260E6.2, RP11-229A12.2, GNAI2P1,
CEBPG, RP11-388B24.4, RPSAP28, COCH, RPSAP11, RP11-30K9.7, MAPK15, KHDRBS1, EMX1, TBPL2, CA3, MYO3A, AHCYP5, TRAV38-1, CPVL, NUS1P4, FOXD3, PRAME, SCML1, USP1, DPP3P1, MNX1, ACP5, TUBB8P6, DPYSL5,
SOWAHA, GAPDHP63, HNRNPA1, ZBED10P, AMBN, RPL24, RP11-28P17.3, HMGN1, RP11-343B5.1, RPL7P5, RP11-8J9.5, SPI1, RP4-580O19.2, CNN2P10, CTC-459F4.7, ACTR3P3, PNMA8A, EPB41, RP11-252C24.2, RP11-104D3.2, AC068137.13, CTC-448F2.3, EZHIP, RPS15AP25, MARCKSL1,
DENND11, EEF1GP6, DIPK1C, EEF1A1P24, RP11-204K16.1, PAN2, JAG2, ZBBX, RBBP4, RPS4XP21, LRFN1, RPS6, TMEM74B, C2orf72, NCBP2L, MIEF1, HPRT1P2, ANKRD34B, CALCB, CRYGFP, TAF5L, ISYNA1, SYNGR4, RP11-758B24.1, RP11-615I2.3,
LHX6, ZBTB33, ABCC8, FCF1P6, H2BW1, SUMO1P1, RPA2, BEX5, CYP4F9P, VDAC2P2, MYL6P2, MAGEA2B, RP4-803A2.1, SDC4P, LONRF3, GALNT13, CTD-2313D3.1, ALX1, RHPN1, KCNJ4, RPL12P46, ZNF664, SMC1A, DARS2, RP11-369G6.2,
PRKAR1AP1, CSF1R, FTH1P5, CCT4P1, LA16C-60H5.7, ADCK2, NOS2, MAPK8IP2, CPSF1P1, DACH1, RNASE6, YARS1, ALDOAP1, NKRF, RASGEF1C, RP11-536C10.11, AC114755.4, CCT4, EIF4A1P6, RPL3, VTA1P2, HOXC13, AC092573.2, RPL8, RFC5

Transcription factor: NKX2-4 (NK2 homeobox 4)
